Gene list: polyamine metabolic process
Species: Homo sapiens
Database: Harmonizome dataset GO Biological Process Annotations 2023
Description: The chemical reactions and pathways involving polyamines, any organic compound containing two or more amino groups. (Gene Ontology, GO_0006595)
Link: http://amigo.geneontology.org/amigo/term/GO_0006595
Set type: biological process
Association: gene-biological process associations from curated gene annotations
Measurement: association by literature curation

Genes (12):
- AMD1 (adenosylmethionine decarboxylase 1)
- AOC1 (amine oxidase copper containing 1)
- DHPS (deoxyhypusine synthase)
- HDAC10 (histone deacetylase 10)
- HDAC6 (histone deacetylase 6)
- OAZ2 (ornithine decarboxylase antizyme 2)
- ODC1 (ornithine decarboxylase 1)
- SAT1 (spermidine/spermine N1-acetyltransferase 1)
- SLC38A2 (solute carrier family 38 member 2)
- SMOX (spermine oxidase)
- SMS (spermine synthase)
- SRM (spermidine synthase)
